Gene set: OXP Genes
Species: Homo sapiens
Database: Enrichr library Enrichr Users Contributed Lists 2020
Set type: gene lists contributed by users
Resource: https://maayanlab.cloud/Enrichr

Genes (33):
- COX7B (cytochrome c oxidase subunit 7B)
- ATP6V1H (ATPase H+ transporting V1 subunit H)
- IMMT (inner membrane mitochondrial protein)
- UQCRB (ubiquinol-cytochrome c reductase binding protein)
- NDUFA9 (NADH:ubiquinone oxidoreductase subunit A9)
- NDUFA1 (NADH:ubiquinone oxidoreductase subunit A1)
- TIMM10 (translocase of inner mitochondrial membrane 10)
- MTX2 (metaxin 2)
- FH (fumarate hydratase)
- NDUFA5 (NADH:ubiquinone oxidoreductase subunit A5)
- NDUFB3 (NADH:ubiquinone oxidoreductase subunit B3)
- COX7A2P2 (cytochrome c oxidase subunit 7A2 pseudogene 2)
- NDUFA8 (NADH:ubiquinone oxidoreductase subunit A8)
- NDUFB5 (NADH:ubiquinone oxidoreductase subunit B5)
- COX6A1 (cytochrome c oxidase subunit 6A1)
- NDUFB4 (NADH:ubiquinone oxidoreductase subunit B4)
- ATP6V1E1 (ATPase H+ transporting V1 subunit E1)
- SDHB (succinate dehydrogenase complex iron sulfur subunit B)
- NDUFB8 (NADH:ubiquinone oxidoreductase subunit B8)
- UQCR10 (ubiquinol-cytochrome c reductase, complex III subunit X)
- PHB2 (prohibitin 2)
- COX8A (cytochrome c oxidase subunit 8A)
- NDUFB6 (NADH:ubiquinone oxidoreductase subunit B6)
- SUCLG1 (succinate-CoA ligase GDP/ADP-forming subunit alpha)
- UQCR11 (ubiquinol-cytochrome c reductase, complex III subunit XI)
- ATP6AP1 (ATPase H+ transporting accessory protein 1)
- MRPS15 (mitochondrial ribosomal protein S15)
- MRPS12 (mitochondrial ribosomal protein S12)
- COX7A2 (cytochrome c oxidase subunit 7A2)
- OXA1L (OXA1L mitochondrial inner membrane insertase)
- FXN (frataxin)
- NDUFA2 (NADH:ubiquinone oxidoreductase subunit A2)
- TIMM50 (translocase of inner mitochondrial membrane 50)
